Organism: Pseudomonas aeruginosa PAO1
Source: Gene Ontology annotations
Aspect: molecular function
Evidence codes: IBA biological aspect of ancestor; IEA electronic annotation

Genes annotated directly (2):
- folA: enables, IEA; IBA
- folM (short-chain dehydrogenase): enables, IEA

GO term: dihydrofolate reductase activity
Catalysis of the reaction: 5,6,7,8-tetrahydrofolate + NADP+ = 7,8-dihydrofolate + NADPH + H+.
Identifier: GO:0004146
Synonyms: dihydrofolate reduction
Parent terms: is a oxidoreductase activity, acting on the CH-NH group of donors, NAD or NADP as acceptor
